# cilium assembly (GO:0060271)

Organism: Danio rerio
Source: FishEnrichr library GO Biological Process 2018
Set type: genes annotated to a Gene Ontology biological process

Genes (51):
- ablim3 (actin binding LIM protein family, member 3)
- armc9 (armadillo repeat containing 9)
- bbs2 (Bardet-Biedl syndrome 2)
- catip (ciliogenesis associated TTC17 interacting protein)
- ccdc28b (coiled-coil domain containing 28B)
- cep70 (centrosomal protein 70)
- cep83 (centrosomal protein 83)
- cep89 (centrosomal protein 89)
- cfap206 (cilia and flagella associated protein 206)
- crb2b (crumbs cell polarity complex component 2b)
- dub (duboraya)
- dynll1 (dynein, light chain, LC8-type 1)
- dzip1 (DAZ interacting zinc finger protein 1)
- ehd3 (EH domain containing 3)
- fgf8a (fibroblast growth factor 8a)
- fzd2 (frizzled class receptor 2)
- ier2a (immediate early response 2a)
- ift172 (intraflagellar transport 172)
- ift27 (intraflagellar transport 27 homolog (Chlamydomonas))
- ift38 (intraflagellar transport 38)
- ift46 (intraflagellar transport 46 homolog (Chlamydomonas))
- ift52 (intraflagellar transport 52 homolog (Chlamydomonas))
- ift57 (intraflagellar transport 57 homolog (Chlamydomonas))
- ift70 (intraflagellar transport 70)
- itga8 (integrin subunit alpha 8)
- jazf1b (JAZF zinc finger 1b)
- lpar3 (lysophosphatidic acid receptor 3)
- mcamb (melanoma cell adhesion molecule b)
- mustn1a (musculoskeletal, embryonic nuclear protein 1a)
- myb (MYB proto-oncogene, transcription factor)
- notch1a (notch receptor 1a)
- nudc (nudC nuclear distribution protein)
- parvaa (parvin, alpha a)
- parvab (parvin, alpha b)
- plk4 (polo-like kinase 4 (Drosophila))
- prickle2b (prickle homolog 2b)
- rabep1 (rabaptin, RAB GTPase binding effector protein 1)
- rfx2 (regulatory factor X, 2 (influences HLA class II expression))
- rilp (Rab interacting lysosomal protein)
- rilpl1 (Rab interacting lysosomal protein-like 1)
- rilpl2 (Rab interacting lysosomal protein-like 2)
- rpe (ribulose-5-phosphate-3-epimerase)
- septin10 (septin 10)
- septin12 (septin 12)
- si:cabz01080295
- si:dkey-26i13
- spag16 (sperm associated antigen 16)
- tbc1d32 (TBC1 domain family, member 32)
- ttc9c (tetratricopeptide repeat domain 9C)
- ubxn10 (UBX domain protein 10)
- wdr35 (WD repeat domain 35)
